BIOCARTA_MPR_PATHWAY
Homo sapiens, MSigDB C2, Enrichment Map gene sets

Genes (17):
PRKAR1A, CCNB1, CAP1, ADCY1, RPS6KA1, PGR, MAPK1, PAQR7, PRKACG, CDK1, PAQR5, ACTA1, PRKAR1B, MAPK3, HRAS, MYT1, PIN1
